# ADCK1 (aarF domain containing kinase 1)

Organism: Homo sapiens
Source: KEA3, prePPI library
Content: binding partners predicted by PrePPI

Interacting proteins (80):
- NDUFA9 (NADH:ubiquinone oxidoreductase subunit A9)
- EIF4A3 (eukaryotic translation initiation factor 4A3)
- COQ8B (coenzyme Q8B)
- PSMD4 (proteasome 26S subunit ubiquitin receptor, non-ATPase 4)
- CSNK2A1 (casein kinase 2 alpha 1)
- PLEKHA7 (pleckstrin homology domain containing A7)
- SCYL1 (SCY1 like pseudokinase 1)
- HSP90AA1 (heat shock protein 90 alpha family class A member 1)
- RAB1A (RAB1A, member RAS oncogene family)
- GNAI2 (G protein subunit alpha i2)
- AKT1 (AKT serine/threonine kinase 1)
- CCNE1 (cyclin E1)
- HSP90AB1 (heat shock protein 90 alpha family class B member 1)
- KDM4B (lysine demethylase 4B)
- PFAS (phosphoribosylformylglycinamidine synthase)
- COBL (cordon-bleu WH2 repeat protein)
- YWHAZ (tyrosine 3-monooxygenase/tryptophan 5-monooxygenase activation protein zeta)
- STK25 (serine/threonine kinase 25)
- CAPN1 (calpain 1)
- BCR (BCR activator of RhoGEF and GTPase)
- YWHAH (tyrosine 3-monooxygenase/tryptophan 5-monooxygenase activation protein eta)
- VCP (valosin containing protein)
- PHB1 (prohibitin 1)
- SMG5 (SMG5 nonsense mediated mRNA decay factor)
- FPGS (folylpolyglutamate synthase)
- PSMD1 (proteasome 26S subunit, non-ATPase 1)
- HSPA1L (heat shock protein family A (Hsp70) member 1 like)
- NXF1 (nuclear RNA export factor 1)
- ADCK1 (aarF domain containing kinase 1)
- STK11 (serine/threonine kinase 11)
- RHOT2 (ras homolog family member T2)
- ILK (integrin linked kinase)
- ERN2 (endoplasmic reticulum to nucleus signaling 2)
- GSK3B (glycogen synthase kinase 3 beta)
- GSK3A (glycogen synthase kinase 3 alpha)
- GRB2 (growth factor receptor bound protein 2)
- MKNK2 (MAPK interacting serine/threonine kinase 2)
- YWHAG (tyrosine 3-monooxygenase/tryptophan 5-monooxygenase activation protein gamma)
- UBC (ubiquitin C)
- PIK3R2 (phosphoinositide-3-kinase regulatory subunit 2)
- PSKH1 (protein serine kinase H1)
- PAN2 (poly(A) specific ribonuclease subunit PAN2)
- MAPK8IP3 (mitogen-activated protein kinase 8 interacting protein 3)
- HSPA4 (heat shock protein family A (Hsp70) member 4)
- PYGO2 (pygopus family PHD finger 2)
- PISD (phosphatidylserine decarboxylase)
- HNRNPA2B1 (heterogeneous nuclear ribonucleoprotein A2/B1)
- SFN (stratifin)
- ADCK2 (aarF domain containing kinase 2)
- PKM (pyruvate kinase M1/2)
- PLS3 (plastin 3)
- SPACA1 (sperm acrosome associated 1)
- VARS1 (valyl-tRNA synthetase 1)
- SRC (SRC proto-oncogene, non-receptor tyrosine kinase)
- EXOC5 (exocyst complex component 5)
- CAMKV (CaM kinase like vesicle associated)
- EGFR (epidermal growth factor receptor)
- MMS19 (MMS19 cytosolic iron-sulfur assembly component)
- CDK2 (cyclin dependent kinase 2)
- GRK5 (G protein-coupled receptor kinase 5)
- YWHAE (tyrosine 3-monooxygenase/tryptophan 5-monooxygenase activation protein epsilon)
- IRS1 (insulin receptor substrate 1)
- MOV10 (Mov10 RNA helicase)
- YWHAB (tyrosine 3-monooxygenase/tryptophan 5-monooxygenase activation protein beta)
- YWHAQ (tyrosine 3-monooxygenase/tryptophan 5-monooxygenase activation protein theta)
- RPL27A (ribosomal protein L27a)
- DLG4 (discs large MAGUK scaffold protein 4)
- TRIB3 (tribbles pseudokinase 3)
- RBBP4 (RB binding protein 4, chromatin remodeling factor)
- HSPA8 (heat shock protein family A (Hsp70) member 8)
- CDK5R1 (cyclin dependent kinase 5 regulatory subunit 1)
- USP39 (ubiquitin specific peptidase 39)
- COQ8A (coenzyme Q8A)
- PLK1 (polo like kinase 1)
- ADCK5 (aarF domain containing kinase 5)
- PPP2R2B (protein phosphatase 2 regulatory subunit Bbeta)
- PLAUR (plasminogen activator, urokinase receptor)
- GNB1 (G protein subunit beta 1)
- HDAC1 (histone deacetylase 1)
- CDK5 (cyclin dependent kinase 5)
